Organism: Homo sapiens
Source: Harmonizome dataset Sanger Dependency Map Cancer Cell Line Proteomics
Set type: cell line
Association: gene-cell line associations by differential expression of genes across cell lines
Measurement: protein expression by mass spectrometry

Higher abundance (99):
NUDT16L1, LUC7L3, CHD3, POGLUT1, MSH6, KDM1A, SUPT5H, SAP30, CDKN2C, SARM1, RAVER1, CTPS1, MTA1, EPB41, RAP1GDS1, GPRIN1, SRSF3, NIPBL, SKP2, PPP2R5E, DNM1L, SMAD4, NFIB, ADAMTS12, XPO5,
TP53I11, POLR2B, GDI1, TBCD, VTN, ADNP, CRABP1, ENAH, BUD31, MYCBP2, MLKL, PBRM1, NXF1, FTO, AASDHPPT, ABAT, GPT2, MAP1B, HDAC2, GTF3C1, SMARCA5, TARDBP, RBM10, CKAP5, NCOA7,
YEATS4, RFC3, AGO2, RCC2, PNMA2, GTF2A2, CELF1, MYO6, F5, SMARCB1, CPSF2, SPIN1, SMARCD1, PPP3CA, MDN1, PRC1, CENPP, ASH2L, PITHD1, RTN4RL2, MOCS3, SUPT6H, GNB1, SMCHD1, XAB2,
USP48, FKBP4, SSBP3, KPNB1, RTN3, CDK4, GCAT, KIF2A, MT1F, RPRD1A, KCTD15, SUGP2, CLASP1, IRGQ, ARPIN, GLCE, HSPA2, PPAT, TUBB2B, RFC5, UBE2T, PYGL, FXR2, STXBP1

Lower abundance (99):
CD81 STAM MOXD1 TBK1 LIMS1 DNAJC13 HLA-C SLC25A5 YBX3 SUCLG1 PPTC7 ECHS1 UBE2F BCAP31 PLOD1 STIM1 PON2 ETHE1 TMEM109 TTC3 BLOC1S4 HLA-A SLN EPS8 TAGLN2
NOC3L SGPL1 ZNF146 SSR1 COX20 SNX29 FCF1 WDPCP ERCC1 EHHADH VCPIP1 RDH13 TPP1 FGFRL1 MSH3 PGPEP1 CLIC1 MGMT PDGFRB ETFA TAOK3 PLEC GSTK1 HMGN4 ID3
RAD54L LRRFIP1 SLC35B2 KRT73 PMM2 SUCLG2 SLIT1 STXBP2 HEXB TJAP1 TAF8 NF2 MTMR14 LRRC37A5P APOOL FBN1 ST3GAL6 NEGR1 ABCC6 CKS1B CHCHD1 RANGRF LMNA PTTG1IP COL4A2
MRPS25 YAP1 GPN1 CIMIP2A TMOD3 AKR7A3 FLNC INO80B ARHGEF12 TIGAR EMC3 SLC29A1 TAPBP LPP CPOX ZMYND11 LOC105373020 TMUB1 RRBP1 SLCO4A1 M6PR AMZ2 DOCK5 MRPS12

Gene set: LB647-SCLC
Link: https://cellmodelpassports.sanger.ac.uk/passports/SIDM00183
